Curated gene-disease associations, Comparative Toxicogenomics Database
Organism: Homo sapiens

AORTIC ANEURYSM, FAMILIAL THORACIC 7: MYLK (OMIM 613780)
AORTIC ANEURYSM, FAMILIAL THORACIC 8: PRKG1 (OMIM 615436)
AORTIC ANEURYSM, FAMILIAL THORACIC 9: MFAP5 (OMIM 616166)
AORTIC VALVE DISEASE 1: NOTCH1 (OMIM 109730)
AORTIC VALVE DISEASE 2: SMAD6 (OMIM 614823)
ARBOLEDA-THAM SYNDROME: KAT6A (OMIM 616268)
ARRHYTHMOGENIC RIGHT VENTRICULAR DYSPLASIA, FAMILIAL, 13: CTNNA3 (OMIM 615616)
ARTHROGRYPOSIS MULTIPLEX CONGENITA 1, NEUROGENIC, WITH MYELIN DEFECT: LGI4 (OMIM 617468)
ARTHROGRYPOSIS, DISTAL, TYPE 1A: TPM2 (OMIM 108120)
ARTHROGRYPOSIS, DISTAL, TYPE 1B: MYBPC1 (OMIM 614335)
ARTHROGRYPOSIS, DISTAL, TYPE 3: PIEZO2 (OMIM 114300)
ARTHROGRYPOSIS, DISTAL, TYPE 5: PIEZO2 (OMIM 108145)
ARTHROGRYPOSIS, DISTAL, TYPE 5D: ECEL1 (OMIM 615065)
ARTHROGRYPOSIS, DISTAL, WITH IMPAIRED PROPRIOCEPTION AND TOUCH: PIEZO2 (OMIM 617146)
ARTHROGRYPOSIS, IMPAIRED INTELLECTUAL DEVELOPMENT, AND SEIZURES: SLC35A3 (OMIM 615553)
ARTHROGRYPOSIS, PERTHES DISEASE, AND UPWARD GAZE PALSY: NEK9 (OMIM 614262)
ASPARAGINE SYNTHETASE DEFICIENCY: ASNS (OMIM 615574)
ASPLENIA, ISOLATED CONGENITAL: RPSA (OMIM 271400)
ASTHMA-RELATED TRAITS, SUSCEPTIBILITY TO, 1: PTGDR (OMIM 607277)
ASTHMA-RELATED TRAITS, SUSCEPTIBILITY TO, 5: IRAK3 (OMIM 611064)
ASTHMA-RELATED TRAITS, SUSCEPTIBILITY TO, 7: CHI3L1 (OMIM 611960)
ATAXIA, COMBINED CEREBELLAR AND PERIPHERAL, WITH HEARING LOSS AND DIABETES MELLITUS: DNAJC3 (OMIM 616192)
ATAXIA, SENSORY, 1, AUTOSOMAL DOMINANT: RNF170 (OMIM 608984)
ATAXIA-OCULOMOTOR APRAXIA 3: PIK3R5 (OMIM 615217)
ATAXIA-OCULOMOTOR APRAXIA 4: PNKP (OMIM 616267)
ATELOSTEOGENESIS, TYPE III: FLNB (PMID 14991055)
ATR-X syndrome: ATRX (OMIM 301040)
ATRIAL FIBRILLATION, FAMILIAL, 10: SCN5A (OMIM 614022)
ATRIAL FIBRILLATION, FAMILIAL, 11: GJA5 (OMIM 614049)
ATRIAL FIBRILLATION, FAMILIAL, 12: ABCC9 (OMIM 614050)
ATRIAL FIBRILLATION, FAMILIAL, 13: SCN1B (OMIM 615377)
ATRIAL FIBRILLATION, FAMILIAL, 14: SCN2B (OMIM 615378)
ATRIAL FIBRILLATION, FAMILIAL, 15: NUP155 (OMIM 615770)
ATRIAL FIBRILLATION, FAMILIAL, 18: MYL4 (OMIM 617280)
ATRIAL FIBRILLATION, FAMILIAL, 9: KCNJ2 (OMIM 613980)
ATRIAL SEPTAL DEFECT 7 WITH OR WITHOUT ATRIOVENTRICULAR CONDUCTION DEFECTS: NKX2-5 (OMIM 108900)
ATRIAL SEPTAL DEFECT 8: CITED2 (OMIM 614433)
ATRIAL SEPTAL DEFECT 9: GATA6 (OMIM 614475)
AU-KLINE SYNDROME: HNRNPK (OMIM 616580)
AUTISM, SUSCEPTIBILITY TO, X-LINKED 1: NLGN3 (OMIM 300425)
